Organism: Homo sapiens
Source: Harmonizome dataset HumanCyc Pathways
Set type: pathway
Association: protein-pathway associations from curated pathways
Measurement: association by literature curation

Genes (8):
SULT1A1, ADH6, UGT2B11, MAOA, ADH1B, SULT1A2, ALDH3A2, ALDH2

Gene set: serotonin degradation
The chemical reactions and pathways resulting in the breakdown of serotonin (5-hydroxytryptamine), a monoamine neurotransmitter occurring in the peripheral and central nervous systems, also having hormonal properties. (Gene Ontology, GO_0042429)
Link: http://humancyc.org/HUMAN/NEW-IMAGE?type=PATHWAY&object=PWY-6313
